Organism: Homo sapiens
Source: Harmonizome dataset JASPAR Predicted Human Transcription Factor Targets 2025
Set type: transcription factor
Association: target gene-transcription factor associations predicted using known transcription factor binding site motifs
Measurement: association by computational motif search

Genes (2500):
AKAP17A, H4C15, H3C7, CST8, MSR1, OPN1MW3, PRR23D2, OR8H2, SLC38A1, ZRANB1, DLC1, GYPE, ITGA10, PP2D1, TUSC3, TAAR8, CD163, CD200R1, GPR21, YY2, EVI5, OR4K17, HTR3E, MMP12, OR9K2,
SLC13A1, POSTN, OR4C6, SLC5A12, BUB1B-PAK6, FCRLB, ABCA10, OR6C6, PCDHGA9, OMD, CREB5, PCDHB14, OR8H3, CLRN3, OR8G1, TMEM212, PFDN4, API5, ZFAND2B, OR2L5, PSMA7, GMNC, DUSP28, TSPAN19, LRRIQ1,
FABP9, OR8U1, MEF2C, CFI, TMPRSS11B, OR52N4, PRPSAP2, OR5D16, TRIM49D2, OR2G6, CTR9, LURAP1L, OR5T3, FABP2, KLB, PTPRQ, IBSP, SNX2, ARTN, CCDC172, ZNF620, RGS18, ZNF619, ASMT, LRRC37A3,
UBE2E3, NLRP4, SPMIP7, COPS2, IGSF5, DOT1L, OR4K14, ZNF117, ERV3-1, SLC25A46, UBA3, PDK4, ETFRF1, RGS1, IFNE, TAX1BP1, KIAA0408, ADH7, EIF4EBP2, KIF2B, RBM33-DT, PDE8B, TRIP4, PCLAF, FASLG,
MRPL48, DDI2, EPYC, WFDC11, PCDHA6, AFF1, HEPACAM2, GNAO1, CRB1, OR6C3, DCAF8L2, OR4S2, ZC3HAV1, SPTA1, OR4K2, CYLC2, GPRC6A, OR2M3, IQCJ, PLN, OR8J3, GPHRA, RNASE9, DNM3, OR7C2,
CLDN12, OR4L1, ASB4, OR5L2, ASB14, SMARCAD1, SLCO1B3, AICDA, SUCNR1, DYDC2, HEPH, IL5, PTHLH, OR5D18, TMEM209, RNLS, TMED7-TICAM2, VWA2, OR5AL1, PRR27, CSN1S1, DEFB112, OR2L2, KLRC2, ODAM,
PCYOX1, MARCHF2, FUT5, TM4SF20, H2BC4, TRIM48, TMEM17, OR4Q3, SPATA7, PCDHA3, AKR1C1, OR2A25, KLRF1, TENT2, AGFG2, GPR141, OR52A1, CYP7A1, OR4N2, ENTHD1, TRAFD1, FAABTP, TMPRSS11F, ICE1, ASB11,
FGF12, TSPAN6, DNAI7, SPATA9, LRRC69, LRRC70, KLHL41, OR10AG1, OR2L13, TAS2R10, CUBN, PITRM1, NDEL1, CPA5, FNDC7, HECA, TRIM64, RFPL4AL1, RFPL4A, PMF1-BGLAP, NIPSNAP3A, LIPI, GOLGA8N, SPRYD4, ETNK1,
OR10K1, OR5K3, COBLL1, SOSTDC1, PSKH2, S1PR1, IL9, TFEC, PLCL2, WDR41, SCN3A, TMEM156, PM20D1, CRYGS, HTR3B, OR5M3, STRIT1, TECTB, COL14A1, IGSF6, OR2L3, GLRX2, FUNDC2, ADAM20, XPOT,
DSCAM, PMEL, IMMP1L, PM20D2, RRH, GLMN, SLCO1B1, OR4K5, PGC, OR13G1, SCYL2, MIPEP, GSTA5, SULT1E1, GFRA1, CAPN7, FYCO1, SUPT20HL1, PXDNL, CTSV, ZNF417, OR5AS1, DTD1, RBM14-RBM4, FIBIN,
RAP1B, DTNA, NECTIN3, SLC18A1, CCDC7, KRTAP21-2, OR2T12, OR13A1, PIK3C2G, OR10G4, DEFB105A, DYNC2H1, CEPT1, TMPRSS11A, SNX24, ABCA9, CYLC1, DMAC1, SCHIP1, ZNF784, SPATA6L, MYRFL, OR1L4, PCDHGA10, ROS1,
PCDHA11, CMC2, OR10G8, OR4Q2, SPDYE8, GALNTL6, LHX8, COL28A1, CDC42SE2, CXCL8, RXFP2, PCDHB12, MLPH, MALRD1, NOX3, DCBLD1, CSNK2A2IP, PRDM9, TMEM39B, GNAT3, OR6F1, EBAG9, CCNB1IP1, OR5P3, SNCAIP,
RIC8B, HSFY1, ZBTB33, CWC27, TRAK2, SHOC2, DGKB, ARHGEF18, EPC1, DACT1, GYPB, MOCS2, PRAMEF26, NYAP2, TLR1, TLR6, MRPS30, CTLA4, OR4C11, SCML4, TARP, IDS, BPNT1, OR5T2, HYAL4,
ELMOD1, SLC15A5, ZMPSTE24, GNL3, CHGA, OR1Q1, DDX60L, ZNF681, ANKUB1, ZBBX, OCLN, CATSPERB, UBN2, SRI, ABCB1, CCDC152, GMNN, GABRA1, KRT24, DTHD1, OR10K2, CPNE2, TRAPPC3L, COL5A2, TOX4,
STX19, WDR76, MFAP1, RRAGB, DLGAP5, EHHADH, AGXT, CTAGE8, LRRC19, UGT3A1, AGR3, HTR4, ANGPTL3, OR5AR1, OR10A3, KRTAP22-2, CSGALNACT2, RSPH4A, SELENOI, IL36RN, VLDLR, NAPG, PSMC2, PRKG2, ALG13,
CEACAM21, ARHGEF26, CXXC4, MYH15, ZNF585A, TRPC1, ACY1, PCDHGA7, HESX1, DEFB114, OR5I1, CENPF, GYS2, OR8I2, EYS, CCNG1, LEKR1, MYPN, SPRY1, DEFB119, NME9, DLX1, IL15, TRPM8, GPA33,
GRIA1, DUXB, GJA8, SLC9A4, NPVF, FMO4, DEFB130A, FAM240A, SSU72L6, LRRN3, GJE1, MSRB3, CR2, CNTNAP2, CD200R1L, CRYAB, VPS72, L3MBTL1, PCDHA10, ZNF536, ZNF596, OR10Z1, CEP290, PTPRC, SOCS4,
SPRR2E, YAP1, RTL8C, SLCO1B3-SLCO1B7, SCPPPQ1, SBDS, MANEA, DIRAS3, OR6C65, NXPE1, ANXA10, ZNF728, DEFB126, SLC16A7, OR2A14, IQCF1, CPA4, CCR8, CPAMD8, ELP4, KLHL15, PTPN22, POLR3B, CYSLTR1, DAPK1,
APOH, PLGLB1, SLITRK6, TUBD1, ANKRD30B, LCOR, OR1A2, PPP1R9B, KLRK1, TMPRSS11E, ITFG1, LACTB2, ANO5, RADX, H2AC11, SLC35F4, XIRP2, EBLN2, OR2T10, OR8H1, OR51F1, CD83, ADAM28, SPINT4, FAM110A,
PPARG, OR4N5, OR8D1, CCR2, OR6C68, MGAT4C, OR56B2, OR52J3, FKTN, ASB15, ATXN7L3B, OR4C45, EVI2B, EMB, TSLIG3B, COPS3, MAB21L2, GABRG1, OR8K1, SUCO, CENPW, DPYD, CORT, CABLES1, OR11H7,
ALG10B, OPN3, ZNF444, FAM240B, OR4M2B, OR2M2, ABCB5, RNF125, PCDHGB7, CLCA4, BCAS4, CLEC2D, DSPP, OR4P4, OR10A7, TNKS, CFHR3, PCDHB15, NUBP2, OOSP1, OSTN, IGSF23, SMIM30, OR5T1, MANBAL,
A1CF, SLC26A3, SAMSN1, OTP, PLCL1, PROSER2, OR56B4, ABCA6, TCEAL4, NUDT15, SPINK6, FFAR2, ZNF280A, VN1R1, ZPBP, GPC6, EFCAB5, SPIRE2, MORC1, FAM47B, PAFAH1B1, MSANTD3-TMEFF1, SPNS1, PNKD, OR5K4,
BBS12, AMY2B, GLIPR1L1, VDAC3, YJU2B, EPB41L1, OR6C74, OR6C76, ZNG1B, BRIP1, DNAJC12, CEP128, BMX, CARD8, KCTD4, B3GNT5, GLRA2, CTNNB1, CSTL1, FPR1, B3GLCT, OPRPN, CPHXL, TRIM51, DPH2,
NACA, GAR1, TRIM24, SULT1C4, CSTF3, NLRP11, PRAMEF6, SPINK13, OR1L8, GPR52, SACK1B, SERTAD4, UTP20, LRIT3, ARHGEF33, VN1R5, PCNX4, ZNF595, TEKT3, PCDHGA5, OR5D14, KRTAP19-8, ACBD7, ELMOD2, TSHR,
CASP8, CARD18, AGTR2, LIX1, AP1AR, EIF2S3B, ARL14EP, CLVS2, PCDHA9, AASDHPPT, OR4F15, OR5J2, MARS2, ANTXR2, PSKH1, CLDN34, OR4C16, NTMT2, PNLIP, TTC12, SNX31, TARS2, NSUN7, ZNF486, SENP8,
SCG2, ZNF90, RNF212B, SPTAN1, IGIP, CDRT4, MROH9, RASGRP3, SLC22A9, SLC23A1, OAS1, COG3, COPS5, MSANTD3, TVP23C-CDRT4, INVS, MAGOHB, HLA-DQB2, ZNF519, SALL4, RASSF6, OR8S1, TBL1X, MTR, NKAPD1,
C6orf89, OR6Y1, ZMAT4, FAM47E-STBD1, TMEM225B, CACNG8, OR4F17, RIPOR1, KCTD6, NUDT19, CYTIP, ZCCHC8, OR6N1, TDRKH, CHURC1-FNTB, RTTN, KRTAP2-2, PSMB1, HFE, DCN, PAGE5, EED, PFKM, RBMXL2, OR9Q2,
ZNF670, ZFP69, ZNF292, SAYSD1, THEMIS, RNF133, CMTR1, TM4SF4, UGT1A5, FCGR1A, BCAP29, OR2J1, BAZ1A, MRPL58, TRIM51G, SRD5A3, LGALS9C, INSL5, PAG1, ANKRD44, SLC16A9, CD1E, DYRK1A, LRRTM3, RB1CC1,
IL38, SLC2A2, FKBP14, ACSS3, HLA-DMB, TRIM6-TRIM34, DEFB107B, CERKL, HDAC1, OR1B1, BPIFC, MACC1, CDC73, ERMP1, HMSD, DMAP1, SNRPN, OR5H6, IDO2, GZMH, OPN5, AP5M1, TMEM126A, MYH1, MYH4,
EIF4H, BRD3OS, SUGCT, FAM204A, DCD, NFATC4, PCDHGA3, ERMN, DEFB110, AGBL5, GRWD1, HTN3, STRADB, RNASEL, NUDCD1, ZNF664, TMEM176B, COL4A6, COL4A5, TAS2R9, ITGAV, STARD3NL, OR14J1, NDNF, MPV17L,
TRIM22, FRMPD4, VANGL2, GOLGA1, PEX7, CLEC17A, TRPA1, GOLGA8T, GOLGA8H, GOLGA8J, MS4A1, OR5L1, NDUFA8, NBPF19, CDKL4, IGBP1, KRTAP19-4, ATP6V0A4, BPIFA1, KCNJ13, RERGL, MAVS, SETD1B, KRTAP4-4, SLC22A7,
ITIH2, TAS2R13, TRPC6, OR10C1, DDIAS, OR5M1, TCP11X2, OR8B12, NBPF4, CHRFAM7A, SZT2, PPIP5K2, MED8, HIGD1B, ZNF518A, OR2B2, GIN1, TLR8, PCBP2, MAGEB17, PPP1R36, CXCL13, SORBS3, SLC25A38, ZIM3,
PDHX, PRKDC, OXSM, ZNF789, CCDC54, TYRO3, SEC11C, UFM1, ZNF212, FUT9, ZNF737, SLC38A11, PCDHGA12, CNDP2, TDO2, OR2B11, THSD1, SGK3, PBOV1, HNRNPA1L2, FETUB, OR6M1, OSBPL9, OR5K2, PDCD2L,
ENAM, RBBP6, COL4A2, IL12RB2, CCDC81, OR6C2, SLAMF7, SLC11A2, CTNNBL1, TNPO1, CFC1, GCG, PROC, VDAC2, ANO3, PKD2L2, TMLHE, MYH8, A4GNT, YPEL2, C3AR1, HAO1, PHF24, FLACC1, WASH8P,
SIDT1, DMRTB1, CTSS, RPTN, SMIM19, RIPPLY2, DCTN6, VWA8, MAT2B, TCEANC, ALAS2, APPL1, PUS3, AGPAT4, CEP41, RNASE3, RNASE2, SNTG1, TMC1, CRY2, ARSF, DRAM2, PCDHB3, TIPARP, MEP1A,
SLC22A10, OR4N4, PRRG4, OR4F6, PRKCH, ZCCHC13, UTS2, OR52E1, SLC48A1, USP43, TMPRSS3, OR2T8, GORAB, SLF1, OR4N4C, STS, SEC23B, IL31RA, MRPL9, DEPTOR, KIFAP3, FCER1A, MGA, RRM2, SMR3A,
KRT222, SPATA31E1, THADA, PALMD, MPZL3, ACSM4, FLG2, BCAS2, IL34, EI24, CD101, SMTN, OTOL1, SGCG, FAM216A, MRO, MAGED2, SERF1A, SERF1B, GIMAP2, HECTD2, ADAD1, ASPN, FOLR2, OR4K1,
BLK, GLYAT, TPBG, CD163L1, FGL1, TRIM13, TRPS1, KLRC1, CCDC116, FIGN, ATP12A, SIN3A, CXCL11, DMXL1, CASP10, NPIPB11, PBRM1, OR2D3, POU2F1, TOR1AIP1, VSIG2, MRNIP, ASDURF, DEFB130B, SPATA13,
ILDR2, TDRD15, ATP6V0A1, ZNF677, MAEL, SLITRK1, THEM4, IFNG, CTIF, FBN2, GTPBP1, ARHGAP11B, PDE7B, SLC35G1, FAM24A, CFHR4, CLEC3B, BEST3, MS4A3, PAPOLG, HRNR, H4C7, GSTA1, GSTA2, PAMR1,
MC2R, LDHD, GRAMD2B, AGAP4, RNF128, DDHD2, ANKFN1, NXNL2, LMNB1, CLPSL2, APOL3, LRRC31, ZFP30, KRTAP4-2, HFM1, FAM110B, CRIPT, RGPD1, OR2J3, TMEM191B, TGIF2LX, PTX3, MAGEB16, PPP3R1, SUCLA2,
GRXCR1, SPDYE18, CLDN10, IARS1, PYDC5, VEGFD, GPR149, PLA1A, CUZD1, PCDHGA6, HSD17B3, TFAM, BNIP3L, WFDC13, ZNF766, NMS, RASSF8, ZNF43, NPM1, USP20, CUL4B, MIER3, GTF2IRD2B, PLAUR, MECP2,
CCDC18, TRIM60, RSPH14, GDF5, OTOR, KDM1A, SPATA18, EPHA3, FGB, ABHD5, LPL, ZNF614, BAAT, PIBF1, ZNF14, FAM153A, RUNX2, ST3GAL6, DNAL1, EDARADD, TIA1, FDXACB1, NTS, GASK1B, TEX46,
F13B, TUBAL3, CFAP91, CFH, FBXO16, CDADC1, HLA-A, HMBS, FANCG, PLEKHF2, TRAPPC8, EPGN, IL13, ATAD1, RNASE12, SLC7A9, PRAMEF11, CTAGE15, ZNF546, ZBTB35, KCNK2, PCED1B, MRPL47, SLC40A1, CLK4,
MGST1, DEFB113, TSACC, PIN4, LIMK1, SCAP, CHD7, MPZ, OR51L1, CA13, HAUS6, FANCD2, XKR9, LMO7, PPP1R10, NCF1, PCDHB4, OR4K15, ADAM32, OR52H1, UPK3B, LDHA, GJA9, FAR1, OR11A1,
TEK, ZNF687, ARL14EPL, HTR3A, IMPG2, ZNF608, GPR32, DPY19L4, HAO2, NBDY, MRE11, GARS1, PHOX2B, ZNF112, PDK2, GOLGA8B, OR2T33, WIF1, KDM2B, PCDHGA1, IL20RB, CMC4, FAM174B, TAF2, KMO,
GEMIN2, KCTD3, TNMD, ZNF93, EYA4, PCDHGA11, SDC2, JCHAIN, CCDC38, TNIP3, GABRA2, MEF2B, DET1, IL17RD, CRISP3, TNFSF15, YOD1, PPARD, RFK, BTN3A2, OR6C70, LDHB, MICAL1, ACOT1, PCDHA4,
CCR6, OR51B2, SP140, UBLCP1, SLC9A9, SEMA3A, OR2L8, RFXANK, CCDC66, TRIM39, GBP2, CEP162, CD2AP, SLC7A13, MTRES1, PLAAT2, BORCS8-MEF2B, VPS13A, IQCJ-SCHIP1, INPP4A, SERPINI2, OR4K13, UGT2B10, NOX1, TRDMT1,
SMC4, MYL1, GLIS3, VPS26A, OR13C5, NME4, ANKEF1, LRRD1, MYH10, BICRAL, SLC25A31, OR4D1, POC5, OR2K2, MKRN2OS, EXOSC10, CDPF1, NUP155, FUZ, GLT6D1, RPP14, ZNF66, KCNH7, LYZL1, PIAS2,
LPA, TPH2, PBDC1, PPP1R7, TSFM, MOGAT1, PPP2R3B, TMEM71, RPUSD3, SPRR1A, MITD1, OR2W3, VAMP7, FABP4, HADHB, RUNDC3B, SERPINE3, SLC35G6, RPL11, MYH14, MRPL30, RDH8, COL3A1, RBL2, PRRC2A,
ST6GALNAC5, FZR1, HTD2, PALS2, GALNTL5, NEIL1, LRRC17, SLCO1A2, PKIG, ARG2, RAD51B, AS3MT, OR51F2, HLA-E, PLA2G1B, PRDX1, MMRN1, ZC2HC1B, SCIN, BFSP1, CRYGA, PLK4, MYCT1, OR5K1, CTHRC1,
SPINK5, OR5B12, NELL2, KLRC3, SWT1, SACS, AKR1E2, CFTR, DSTN, ZMYM4, ZNF221, DNAAF4, CCDC200, OOSP4B, LRTM3, TPD52L3, C8A, TRMU, SMR3B, S100Z, RNF220, RFC3, OR51Q1, ATP6V0D2, ZNF821,
SLCO1C1, AP3S2, NPL, CPSF4, RPL14, BRSK1, SELENOP, RTL9, PLPPR2, FERRY3, FGG, NXF3, ANK2, OR2B3, OR6N2, CDH19, CT83, CADPS2, TSPAN13, IFI35, ZNF674, BDNF, WASF2, PRPS1L1, GLIPR1L2,
FTCDNL1, FOXN3, LSM6, DBR1, POLN, APBB2, JAK2, GLRX5, PIH1D2, EFCAB3, ZNF708, FBXO38, PRSS56, SLC24A4, GEMIN8, OR10G3, ZFP37, RAVER2, PLXNA4, OVCH2, CHD1L, HAUS3, CA1, HSD3B2, PCDHB6,
CD40LG, HINT3, RBBP5, MTMR9, SYK, SEMA4B, SEPTIN14, RARS1, WDCP, ITPRID1, CDC42EP3, SMU1, GLRB, ERCC1, POLR3F, RPL4, LYG2, ACAD10, WFDC10A, IQCB1, LUZP2, REPIN1, SPINK14, GUCY2D, DUSP12,
CASP1, KRT23, UGT1A3, LYRM7, GPR87, NEBL, MTFP1, TUT7, ETFBKMT, CMKLR2, ZFHX4, FANCC, CHCHD2, SCO1, TAAR9, UNCX, OR9I1, LPAR4, OR2AP1, CLPSL1, MFN1, GNG11, PCGF6, METTL2B, IFNAR1,
MAPRE2, NKAPL, APOOL, ZNF124, SAMD9L, FOXC2, GRID2, GSDMB, INSL4, AZIN1, RMND1, PHF3, ZC3HC1, CDY1, SMAD5, CAV1, UGT3A2, SMNDC1, EXOSC2, CCDC28A, DNAJB6, PRCP, TMEM52B, SRPRB, FGF7,
RPL38, ZNF718, TCHHL1, OR2J2, CCDC141, MRPL50, DDX42, ADO, RHOF, CDY2A, ACR, PTPRM, APOBEC1, PLCB1, BPHL, SLC35A3, PELI2, TMPRSS4, FLAD1, COQ8B, OOSP4A, OR9H1, DCPH1, ITGA1, TRIML2,
LEUTX, SFRP4, PELO, MARVELD2, RPL37, DGKH, GRPR, PGBD2, PRL, GPR137B, OR2A42, COQ10B, GZMK, CEP164, LDB2, PHB1, KRTAP2-3, PTPMT1, MACROD2, SYT1, SKA3, IL26, SERPINB8, ERVV-1, KLHL10,
ALDH1B1, COX7A2L, ROCK2, SMIM18, HSD17B2, SSR3, PAGE2, ARL2BP, HOOK3, PRAMEF12, ZMIZ2, OR10R2, CXCR2, OR9A2, RPGRIP1L, PREX2, SUPT20H, NPAT, PCDHGB5, PCDHGB4, NEK4, KRTAP21-3, HTR2A, TM9SF4, KPNA2,
ZKSCAN1, NOP56, USP30, KIAA0825, ARGFX, PSMA4, TMPRSS15, CHP2, XPR1, MEST, SS18L2, ZNF396, JAM3, GALNT3, NEUROD1, MRGPRX3, ACADM, KRTAP13-4, G6PC2, KRTAP4-9, BSPRY, MPP2, LPGAT1, BMP4, TAS2R16,
TRIM42, TRDN, AOX1, DIMT1, PRODH, ZNF554, NDUFA9, SDCBP, OR2W1, MYOM2, FCRL5, SNX1, SNX7, DLAT, TUBB6, GJA10, NME5, ATG10, FDX1, TMEM244, PRODH2, UGT1A4, ZEB2, AIG1, SEZ6,
OR8A1, SLC26A2, ST13, LY86, IPO11, LRGUK, AKAP3, TAS2R7, ANGPT2, GDA, NT5C3A, DNASE2B, STXBP3, KRTAP23-1, RABEPK, ZNF770, OR6K3, OR6K6, RARS2, TMEM41A, ORC3, POP5, CNGA3, MRPS35, MFSD1,
SERPINA7, SHROOM3, OR2T6, BMP10, UFL1, TRPC7, STATH, BORCS7, CIAO2A, PPP4R3C, CCDC196, TMEM272, CENPVL1, H3C13, ZNF892, LRIF1, MGP, PI3, LRRK2, CAPZA2, P2RY12, HMHB1, OAZ3, SCFD1, BTNL2,
CTNNA3, MANSC1, TFAP2D, SCGB2A2, FER, OR10G9, WNT5B, ABRACL, DNAH11, CLCN3, HYDIN, DPPA4, TRIM43, B3GALT5, FMN2, NNT, ATG12, EPC2, WDTC1, CASP4, KITLG, IMMT, DEFB103B, PIGB, CPED1,
RTCA, PCDHB13, PRRG2, ENY2, MYOT, KRTAP15-1, OR10X1, SF3B5, OR9G9, HOXC12, ARID1B, MACROH2A1, GET1, NUDT4B, ALKAL2, GUCA1ANB-GUCA1A, TMEM165, SMPD2, OR4A47, ASXL3, HLA-B, SLC38A9, CHIC1, FANCL, PPIG,
BROX, C8B, BMPER, RMDN2, DENND1C, ALMS1, MUC15, CDKN3, XRRA1, GABRR2, PCMT1, FATE1, EHF, ZNF2, GLYATL3, NANS, GULP1, CLEC7A, PRKG1, PMEPA1, PLGLB2, PPFIBP1, FSTL5, NFAT5, MED23,
UQCRH, GABRG2, TTC36, OR10G7, PPP1R12B, IL33, SERPINC1, POLM, POLR1B, DHRS9, NMUR2, CLCN5, MPG, FAM216B, DDX27, GNAS, GIMD1, TPX2, ICOS, SEC24C, ELK4, COX15, FGFR4, BRINP2, OR13D1,
TMEM63B, CYLD, CCZ1B, TBR1, CACNA1D, AMTN, SCARB1, PCDHGB3, TTC39C, DHDH, OR51A7, IL22RA2, CUTC, ATP11C, LCE1F, ENPP3, TMPRSS11D, MBNL1, MS4A6E, NEO1, TAS2R39, CLTC, LIPK, PCDHA5, PTP4A1,
S100G, KRTAP6-2, TMEM178A, HIVEP2, NPIPB6, ZNF705A, OR51M1, MCM3AP, ABCC10, RBL1, SPCS2, CLDN14, AK5, GPX8, SULT1B1, MIX23, PRXL2A, SGF29, MINDY2, GALNT17, CFAP73, SSU72L5, OR5D3, GOLGA8Q, CASQ1,
NAT9, CHMP6, FUT2, GFRAL, GFM2, CDCA7, NSA2, APBB1IP, ITM2B, ZBTB8A, SAP30BP, TSPAN33, CELA2B, IPO5, SLITRK5, SULT1C3, AGPAT5, OR2AE1, NEUROD6, DHRS2, TCEAL2, ZNF879, CPLX4, ADH6, ERC2,
OR5V1, RFTN2, ZNF235, OR5F1, UQCRHL, KCNJ2, CRISP2, MS4A4E, PDE6H, EDA, RALGPS2, ARID2, ING4, FBXW10, RECQL5, PCDHGC4, PYROXD1, TRIM49C, ZSCAN30, RPS8, SELENOK, H3-3A, GARIN4, SPATA31F1, DORIP1,
UPK1B, OR1S1, TRIML1, IL18RAP, PLAC8L1, GRID2IP, MMAB, SLC38A3, SREK1, OR4D6, HNRNPA3, CHST12, RRM1, ZC3H12D, ITGB5, SAMD9, PCDHA13, RMDN1, CNGB3, CAPZA1, OR2F1, RPS23, TRIM50, CLEC4G, MTIF2,
ADAMDEC1, CNKSR2, RB1, KLHL7, SERPINB11, EFCAB9, SYNM, ZNF3, ALPK3, TFAP2B, FEZF1, MIA3, SPATS2L, ZNF676, ACSM5, FAM47C, FZD9, LPAR6, PLOD1, ARMCX5, UBB, VCAM1, OR5AK2, APOL6, EIF3CL,
GPRC5C, GNB2, KRTAP9-3, GPR171, DCAF15, NLRP5, MAP4K4, EFR3A, CYP4B1, DZIP3, ST8SIA5, NCK2, BRPF3, UGCG, GAP43, PTCHD4, NRXN1, PLEKHM2, RNF6, MLNR, PKN1, TDRD3, PLSCR4, HAS2, ROBO2,
UNC45A, TRIM74, GPR22, MFAP5, C1GALT1C1, ASB12, XCL2, NOL6, DDR1, LARS2, SPICE1, THRAP3, MCM4, SGPP2, LIX1L, TGIF2LY, PCDHB7, TMTC3, CPNE3, PRMT1, MTDH, RAB9B, RBM11, ZNF18, ZACN,
PSMA6, SRR, ZNF99, COL10A1, LRFN3, GAPVD1, TNFSF13B, AXDND1, UGT2A3, UGT2A2, OR51B6, ARHGAP5, PRKCI, SETDB2, CABYR, SAA4, GPR82, SLC35A1, CLVS1, ATP6V1G2, SPATA21, LYPLAL1, SLC25A4, USP40, LMNTD1,
OR9G4, OR2T5, FKBP6, NFIA, MACROH2A2, SMIM40, H2BC5, PLAAT4, TLCD3B, NOPCHAP1, TRMT9B, TAFA4, POU2AF2, PRRT1B, CIMIP4, PGCKA1, NSRP1, PRKAR2A, PHACTR1, ERGIC2, PDE11A, ABI2, PPFIA4, MOB4, PGR,
OSGEPL1, ZYG11B, FSHB, TTC14, SERPINA9, HTN1, KDM4D, ADNP2, PRAMEF14, ARL4A, MT2A, COPS7A, ATP2C1, PLSCR2, LRRC41, POLDIP3, DUSP21, TIGIT, MRPL44, KPNA7, DEFB116, GPAM, BAG2, FZD6, FGF13,
OR56B1, RHAG, PTBP2, PARP15, NOL11, KRTAP9-8, KRTAP9-4, GALNT6, SLC25A27, CCDC82, OR56A5, STK35, UTP6, TSHZ1, QRSL1, ATOH1, C1D, STX8, CWC15, RTN4IP1, TRAF3IP2, TGFBR2, OR1L6, DTX3L, MATR3,
MED7, OR10A6, IQCC, CRISP1, PKD1L3, SLC46A1, USP25, ARHGEF7, GRHL2, GUK1, VPS45, IFIT2, FAM43B, ZIC1, CDK7, LECT2, GTF2E2, UBTFL1, CFAP52, DYNAP, RNF185, TAF15, CYP39A1, TSPAN1, RAB36,
SRPK2, SLC2A5, AKNA, STX11, CNNM1, FKBP7, FAM13B, SELE, SQOR, RFLNB, FYB1, TLCD4, ATP23, PRAMEF13, CFAP299, IFNAR2-IL10RB, SPICP3, NGLY1, ENOX2, PKHD1L1, IFI44, LHFPL3, SERPINB13, RGSL1, PLRG1,
HBE1, TBK1, ANXA3, SLC10A5, HEXIM2, KCNJ5, CPNE6, LTBP4, TNFRSF19, OR51B5, WBP11, ZMYM6, HBG2, H1-7, OR14L1, CHMP7, CCDC175, SERPINB3, SPATA19, NYX, CFAP126, RAB27B, LRAT, AEN, CSDC2,
HOXA6, GPR65, PLAC1, INPP1, GLB1L3, ARL9, TAAR6, CHRNA9, CRISPLD1, SSB, DNPEP, CCDC179, LMOD3, PCDHGA4, KCTD20, AAR2, ZNF621, POU1F1, PRAMEF10, NOX4, STAMBPL1, DYNC2LI1, ABT1, KLRB1, TNXB,
CORO7-PAM16, MGME1, SMAD1, PNN, CNPY4, DNAJB13, KRTAP5-10, SEMG1, HVCN1, RPA4, PCDHGB2, DTWD2, PLA2G4A, TMEM150B, ZKSCAN3, TAF6, OR4D10, OR4D11, ECM2, ANKRD36, ALOX15B, EXOSC3, GLTPD2, CHRM5, AKR1A1,
DAZAP2, RCC1, C4BPB, GSTO1, LARP1B, OR5AC2, DNAJB1, ANXA1, LANCL1, OR4M1, HOXD11, AMPD2, CD37, ZNF483, ZNF484, IDNK, OSBPL10, KRTAP4-8, ZNF160, HACD3, NDUFB5, ANKRD49, SLC10A7, CYP4A22, SPAG1,
P4HTM, ADCYAP1, ZC4H2, RAD52, STK31, IFT80, MYO16, RASSF3, SLC43A3, OR51T1, MUC20, NPIPA5, SPDYE11, OR52B4, MROH2B, KNSTRN, LY6G6F, KRTAP4-11, SLC26A11, FAM221A, ARHGEF10, SEPSECS, UFC1, MRPL54, KRT28,
NCF2, OR2B6, SCOC, DIS3L, TSG101, THAP5, PPP1R9A, DEFB103A, TMEM144, PIGL, GMEB2, IFT22, SNX21, PYDC2, LCA5, VIM, ESM1, PIK3CG, KRTAP22-1, DTX4, DTX2, NUP205, ZFP2, RGS21, PNPLA8,
NPIPB7, SLC22A8, HADH, MRPS33, F8, VSIG1, MYL10, COMMD4, SPRR2A, DPP6, TNNC2, CXCL10, PLEKHA2, RIPK4, CRYBG1, SNU13, CYRIA, REXO5, TCIM, PLAAT1, GARIN1A, IHO1, H2AC7, OR52P1, SPDYE12,
NPIPB12, NICOL1, TMT1A, MBD3L2B, SSU72L2, SPMAP1, CT47C1, KRABD5, SRBD1, GSDMC, GCNT3, RAB33B, ZNF304, OR2T35, ZNF410, TMEM252, KRTAP3-1, IFT43, ANKDD1B, PDHA2, RFPL4B, LSM8, CKMT1A, CKMT1B, RPAIN,
GNE, AGAP3, ARL13A, MAPKAPK2, FBXO40, KIAA1210, MRPL19, DDX25, CCL15, OR52K1, TRIM58, SNURF, CPA2, SPO11, KLF5, NOX5, KIF7, CLRN1, VNN1, KLHL5, GPR15, PLXNC1, SLC14A2, RBMXL3, KRTAP19-5,
OLR1, PHC1, IL13RA2, DYTN, GBA3, BOLL, ACLY, TRIM23, DNAJC24, DNAJC21, ARHGEF9, PARL, ADGRF4, GLRX, CYP4Z1, NCAPG, ANKRD1, ST18, SMG8, SH3YL1, OR14A2, LOXL1, OR10T2, MYRIP, KAT2B,
OR4E1, TMEM222, SNAI2, KCNU1, GORASP2, LGALS3, MID1IP1, TTC8, MMP26, LBX1, SEC24A, STX7, PFDN2, OR4C15, INIP, OR1L1, ATF6, ALDH16A1, OR12D2, GIMAP4, UCN3, CACNA1C, DCDC1, DUSP11, IL5RA,
IPCEF1, PCDHB8, NDST4, SLMAP, MAGEA8, ACTG2, MAGEB10, LCE1C, NOTO, MBNL2, FSIP2, P2RY1, NSMCE1, MALSU1, MOSPD3, OR5H1, RAB43, POMC, PTPRU, IFIT5, ACMSD, DSG1, LRP12, TIPE3, CNOT2,
CCDC126, PPM1E, GTF2E1, COX8C, GPSM2, MYC, FRMD4A, TMPRSS2, RGMB, JADE3, OTUD3, TNNC1, YIPF4, RALGAPB, MEAK7, H2AC25, MINDY4B, SERTM2, NHERF4, ARHGAP11A-SCG5, OR52N5, WDR17, CLEC4A, CHCHD5, STIM1,
AARD, WDR3, KRTAP19-3, SLC19A1, ADAMTS19, METTL21C, DCLRE1B, TCAF1, CRLS1, BTK, ENPEP, SEMA6D, PDE6C, BCL2L2-PABPN1, CD2, PLEKHG7, RPL36A, TMEM179, ZNF445, RANGRF, ACYP1, COMMD5, GCNA, LOC101928965, SLC60A2,
CT45A8, FCER1G, ITCH, FAM151A, MCCC1, OR8J2, COX5A, TRMT112, CRCP, TP63, RHBDD2, HLA-DQA2, SIRPD, TAS2R20, OR5W2, RPS21, TRIM59, NREP, CLASRP, CDH15, AKNAD1, TPSB2, OTUB1, POLR3G, HOXD4,
RBCK1, TMEM207, TBC1D19, NAALADL2, LYG1, DDB2, CT55, ERICH5, CNTF, PCTP, ALDH1L1, WDR70, AGO3, PHYHD1, LDLRAD4, KCNJ15, LACTB, OR2H1, GRIK5, ATP6V1C1, TAS2R40, NMRK2, DNAH9, MEIOB, PPP6R3,
TRIM64C, SPINT2, AMPD1, AREG, PRDX5, GRM3, SNRNP70, ALDH8A1, FAM9B, RAD50, MPP7, SUMF2, ASS1, CYP27B1, ATG4D, CFLAR, NT5E, TIMMDC1, KIF24, COPG1, CBY1, PPT2, NAA15, CLCC1, PRKAB2,
FAM3C, NME2, KRCC1, UNC13B, CAPNS1, TMEM248, PCDHB9, LIPH, NIPSNAP3B, ZBTB5, ARID3B, IFNA8, IFT140, HABP2, EIF2AK1, PPP1R15A, ATP13A3, PEX5, PTPRA, PPP1R42, RERG, PPIL2, ZNF575, ZNF578, CENPC,
PPP2R1A, WDPCP, OSCP1, CCDC125, SPDYE17, GKN2, ADPRH, ZNF460, ZNF680, SOAT2, UGT2A1, KGD4, PDCD6IP, OR4A5, SPATA31C1, TUBGCP5, SUDS3, HEXD, CRAMP1, H2AL3, CAVIN4, ZNF723, MEIOC, OTULIN-DT, OR5BS1

Set: GBX2
gastrulation brain homeobox 2.  (NCBI Entrez Gene Database, 2637)
Link: https://ncbi.nlm.nih.gov/gene/2637
